Compound: PD090120
Species: Homo sapiens
Database: Probes & Drugs

Targets (6):
- DRD1 (dopamine receptor D1): biochemical pActivity 5.26
- KCNH2 (potassium voltage-gated channel subfamily H member 2): cellular pActivity 6.52
- DRD2 (dopamine receptor D2): biochemical pActivity 5.98
- HTR1A (5-hydroxytryptamine receptor 1A): biochemical pActivity 7.83
- HTR2A (5-hydroxytryptamine receptor 2A): biochemical pActivity 7.63
- DRD3 (dopamine receptor D3): cellular pActivity 9.57
